Immunoblastic Lymphadenopathy
Homo sapiens, Rat Genome Database disease ontology annotations

A disorder characterized by proliferation of arborizing small vessels, prominent immunoblastic proliferations and amorphous acidophilic interstitial material. Clinical manifestations include fever, sweats, weight loss, generalized lymphadenopathy and frequently hepatosplenomegaly.

Identifier: DOID:9004253
Synonyms: Angioimmunoblastic Lymphadenopathies; Angioimmunoblastic Lymphadenopathy; Immunoblastic Lymphadenopathies
Parent terms: is a lymphoproliferative syndrome; is a Lymphadenopathy
Evidence codes: EXP inferred from experiment

Genes annotated directly (4):
- IDH2 (isocitrate dehydrogenase (NADP(+)) 2): EXP from CTD PMID:24413737
- RHOA (ras homolog family member A): EXP from CTD PMID:24413737
- DNMT3A (DNA methyltransferase 3 alpha): EXP from CTD PMID:24413737
- TET2 (tet methylcytosine dioxygenase 2): EXP from CTD PMID:24413737
